Organism: Gallus gallus
Source: Gene Ontology annotations
Aspect: biological process
Evidence codes: IBA biological aspect of ancestor; IEA electronic annotation

Genes annotated directly (1):
- ABCC1 (ATP binding cassette subfamily C member 1): involved in, IBA; IEA

Genes annotated directly: involved in, IEA (14):
- ABCC4 (ATP binding cassette subfamily C member 4)
- ABCA3 (ATP binding cassette subfamily A member 3)
- ABCB5 (ATP binding cassette subfamily B member 5)
- SLC22A3 (solute carrier family 22 member 3)
- ABCC13 (ATP-binding cassette, sub-family C (CFTR/MRP), member 13)
- ABCG2 (ATP binding cassette subfamily G member 2)
- ABCC5 (ATP binding cassette subfamily C member 5)
- SLC22A18 (solute carrier family 22 member 18)
- SLC7A5 (solute carrier family 7 member 5)
- SLC43A3 (solute carrier family 43 member 3)
- ABCC2 (ATP binding cassette subfamily C member 2)
- SLC31A1 (solute carrier family 31 member 1)
- ABCC10 (ATP binding cassette subfamily C member 10)
- ABCC3 (ATP binding cassette subfamily C member 3)

Further genes annotated to more specific terms (9):
SLC37A3 ATP8B1 CDC50A SLC47A1 RALBP1 ABCB11 SLC47A2 ABCB1LA OSCP1

GO term: xenobiotic transport
The directed movement of a xenobiotic into, out of or within a cell, or between cells, by means of some agent such as a transporter or pore. A xenobiotic is a compound foreign to the organism exposed to it. It may be synthesized by another organism (like ampicilin) or it can be a synthetic chemical.
Identifier: GO:0042908
Parent terms: is a transport
Child terms with annotated genes: xenobiotic transmembrane transport (5); xenobiotic export from cell (8); xenobiotic transport across blood-brain barrier (2)
